# SW900

Organism: Homo sapiens
Source: Harmonizome dataset CCLE Cell Line Gene Expression Profiles
Set type: cell line
Association: gene-cell line associations by differential expression of gene across cell lines
Measurement: gene expression by microarray

High expression (141):
RASL10A, CSTL1, LAP3, ATP8B3, LINC00330, DDX11, LOC146513, POM121L2, TMC2, AFAP1-AS1, ADAM20, TMEM156, ZNRD2, TXNDC17, OASL, ALG12, RBMXL2, BAIAP2, GPR50, CHMP6, GHSR, ACADVL, PHF23, TCN2, OR12D2,
ABR, F13A1, FAF2, MOS, DDX41, OR8B8, UCP1, SLC5A2, KIF25, LINC00615, LOC338963, TEX38, LOC286177, OCIAD1, CCDC196, OR2W1, IWS1, NDOR1, KRT81, TSPAN17, KRT75, AURKAIP1, MMP13, GPR156, TMEM11,
GPR39, NHP2, C22orf42, BRWD1-AS1, SLC49A3, PLEKHB2, MPDU1, LOC340074, ZNF473CR, SDR16C5, FCN3, CRACR2B, LOC100505912, ENTPD3, IFI27, C20orf141, OR1I1, PCARE, GPR25, SLC34A3, LOC100506371, VPS53, WDR1, C16orf89, RUFY1,
CLDN10, DNAH3, DNM1L, LOC100507560, ZFYVE28, ADGRF5, C11ORF48, NDUFA12, ADAM15, ADGRF1, PM20D1, PRSS58, TMEM255B, IDS, RNF181, XAF1, TRIM67, LOC100506406, RBPJ, DNAH2, UQCC3, LINC00092, SLC22A14, ACTL7B, POLR2A,
BOD1L1, TNFSF11, BNIP1, DHX58, ADAM8, INF2, GPRC5C, NPM1, RSAD2, OPTC, OBP2A, PON3, PF4, MBD3L1, RAI1, TRAPPC1, DHRS7B, TERB2, CACNA1H, CYP17A1, MBOAT7, UBE2K, COPS8, PIM3, IFNL1,
ADGRF2P, FGF11, GTSE1, EIF6, ZNF837, ALX4, HACD4, VSTM2L, CST8, SYT9, GUK1, HOXB1, C11orf68, RNF213, ISG15, ZNF865

Low expression (133):
COPG1, WAPL, AKR1A1, HAND2, MOSPD2, SAP30L, PDILT, NF1, DGCR5, LOC100289230, COL19A1, DYM, FAM114A2, TCEAL2, TLX1, ZNF624, MYH2, ZNF425, PIGN, SLC10A7, LOC100506379, TAB3, HARBI1, SEMG2, KDM3B,
BCLAF3, LRRC19, GSX1, TRAPPC8, PDE6C, CYP4F8, ZBTB33, ALB, IER3IP1, ZNF24, YIPF4, SNAP29, SUDS3, ZNF674, UBQLN2, PARP16, HDIP1, NUP160, TMEM69, C11orf58, HNRNPA0, ELAVL4, ZNF271P, ZCCHC10, MED14,
MEAF6, AGL, FHAD1, GLUD1, GLE1, TRPC7, CEP44, SMAD2, GHITM, H2AP, ATAD1, NUBPL, GABPA, CCNY, PEX12, AMELX, CCSER2, SPATA42, GTF2A2, GP6, CFAP97D1, DNHD1, PPP6C, HLF, PPP1CB,
CEPT1, LOC100506730, C18ORF21, BICRAL, FAM53C, HAUS1, NDUFAF7, DHRS4-AS1, CPN2, OR7C1, ZNF836, GRPEL2, GLUD2, MRI1, TRAF6, MED7, PHLPP2, GLT8D1, MEX3C, TMX3, CUL2, SPMIP10, CNOT6L, SCGB3A2, SAMD15,
ELP2, VPS4B, SLC25A17, OR2J3, LARS1, MPZ, GARIN6, CAPRIN1, ERCC4, PJA2, FLYWCH2, SLC39A6, ERMN, COLGALT1, LOC401176, EPS15, LINC00852, ENTR1, LMAN1, SLC66A2, APOOL, MYLK2, PRRG3, TRAV25, ARK2N,
LRRC39, MRGPRX1, ZFX, MTCH2, GATAD2A, CC2D1A, PGGT1B, YTHDC2
